Organism: Homo sapiens
Source: Harmonizome dataset WikiPathways Pathways 2024
Set type: pathway
Association: protein-pathway associations from curated pathways
Measurement: association by literature curation

Genes (11):
ACO1 HAMP HEPHL1 IREB2 MCOLN1 SLC11A2 SLC40A1 STEAP3 TF TFR2 TFRC

Gene list: Iron metabolism in placenta
Link: https://www.wikipathways.org/pathways/WP2007.html
